Disease: anterior segment dysgenesis 1
Species: Mus musculus
Database: Alliance of Genome Resources disease annotations
Description: An anterior segment dysgenesis that has material basis in heterozygous mutation in the PITX3 gene on chromosome 10q24.
Identifier: DOID:0080606
Synonyms: ANTERIOR SEGMENT DYSGENESIS 1, MULTIPLE SUBTYPES; ASGD1
Parent terms: is a autosomal dominant disease; is a anterior segment dysgenesis
Evidence codes: IEA electronic annotation

Associated genes (1):
- Pitx3 (paired-like homeodomain transcription factor 3): implicated via orthology, IEA based on PITX3 (Hsa)
